# penetration of zona pellucida

Organism: Homo sapiens
Source: Gene Ontology annotations
Aspect: biological process
Evidence codes: IBA biological aspect of ancestor; IEA electronic annotation; ISS sequence or structural similarity

The infiltration by sperm of the zona pellucida to reach the oocyte. The process involves digestive enzymes from a modified lysosome called the acrosome, situated at the head of the sperm.

Genes annotated directly (5):
- SMCP (sperm mitochondria associated cysteine rich protein): involved in, ISS
- DKKL1 (dickkopf like acrosomal protein 1): involved in, ISS
- HYAL3 (hyaluronidase 3): involved in, ISS; IEA
- ACR (acrosin): involved in, IEA
- TNP2 (transition protein 2): involved in, IBA

Identifier: GO:0007341
Parent terms: is a multi-multicellular organism process; is a multicellular organismal reproductive process; part of single fertilization
